HIPK2 (homeodomain interacting protein kinase 2)
Homo sapiens, KEA3, STRING library

Content: functional partners from STRING

Associated proteins (1275):
A1BG-AS1, AAK1, AATF, ABCB1, ABCC2, ABCC4, ABCC5, ABCE1, ABL1, ACTA1, ACTA2, ACTB, ACTBL2, ACTC1, ACTG1, ACTG2, ACTL10, ACTL7A, ACTL7B, ACTL8, ACTL9, ACTN1, ACTN2, ACTN3, ACTN4,
ACTR10, ACTR1A, ACTR1B, ACTRT1, ACTRT2, ACTRT3, ACVRL1, ADAD1, ADAP2, ADAT2, ADCK2, ADRB2, AEBP2, AGL, AGO2, AHI1, AIRE, AKAP1, AKAP9, AKT1, AKT2, AKT3, ALAS1, ALAS2, AMBRA1,
ANK1, ANK2, ANK3, ANKAR, ANKDD1A, ANKDD1B, ANKEF1, ANKHD1, ANKLE1, ANKRD18B, ANKRD27, ANKRD37, ANKRD44, ANKRD53, ANKRD60, ANKRD61, ANKRD65, ANKRD9, ANXA1, ANXA10, ANXA11, ANXA13, ANXA2, ANXA3, ANXA4,
ANXA5, ANXA6, ANXA7, ANXA8, ANXA8L1, ANXA9, APAF1, APBA1, APP, AR, ARAF, ARF1, ARF3, ARF4, ARF5, ARF6, ARFGEF1, ARFGEF2, ARHGAP19, ARHGAP29, ARHGAP45, ARHGAP5, ARL11, ARL14, ARL17A,
ARL17B, ARL4A, ARL4C, ARL4D, ARL5A, ARL5B, ARL5C, ARL6, ARL9, ARSJ, ASB10, ASB15, ASB18, ASB3, ASB6, ASB7, ASB9, ASXL1, ATAD2, ATAD2B, ATF1, ATF3, ATF6, ATG4A, ATG4D,
ATM, ATP13A1, ATP6V0E2, ATP7B, ATP8B3, ATR, ATRX, ATXN7L1, AURKA, AURKB, AXIN1, AXIN2, BAG1, BAK1, BAX, BBC3, BBOX1, BBS2, BCDIN3D, BCKDK, BCL11B, BCL2L1, BCL2L2, BDNF, BHLHE40,
BIK, BIRC5, BMF, BMI1, BMP2K, BNC2, BOLL, BRAF, BRCA1, BRCA2, BRINP3, BRSK1, BRSK2, BTG2, BTK, BTRC, C2CD3, C2CD4A, C2CD4B, C5orf63, C7orf33, C9orf72, CAAP1, CAMKK1, CAMKK2,
CAND1, CAND2, CARM1, CASP2, CASP3, CASP8, CASP9, CBFB, CBL, CBX1, CBX3, CBX4, CBX7, CBX8, CC2D1A, CCN2, CCNA2, CCNB1, CCNB2, CCND1, CCND2, CCND3, CCNG2, CD34, CD38,
CD44, CD48, CD99L2, CDC14A, CDC14B, CDC25C, CDC37, CDC37L1, CDC42, CDC42BPA, CDC42BPB, CDH1, CDKN1A, CDKN1B, CDKN2A, CDKN2B, CDKN2C, CDKN3, CDON, CEBPA, CEBPB, CEND1, CENPE, CEP170, CEP43,
CETN2, CFAP299, CFAP52, CHCHD5, CHD1, CHD3, CHEK1, CHEK2, CHMP1A, CHMP1B, CHMP2A, CHMP4A, CHMP4B, CHMP4C, CHMP5, CHMP6, CHN1, CHN2, CHRNA2, CHRNA3, CHRNA4, CHRNA6, CHRNB2, CHRNB4, CHUK,
CIRBP, CISH, CLEC2L, CLK1, CLK2, CLK3, CLOCK, CLSTN1, CLSTN2, CMIP, CNBD2, CNIH1, CNMD, CNOT1, CNOT2, CNOT3, CNOT4, CNOT7, CNOT8, COG5, COL20A1, CREB1, CREBBP, CREG2, CSNK1D,
CSNK1E, CSNK2A1, CSNK2A2, CSNK2B, CSTF2, CSTF2T, CTBP1, CTBP2, CTCF, CTCFL, CTNNB1, CTSB, CUL1, CUL2, CUL3, CUL4A, CUL9, CXCL1, CYCS, DAAM2, DACT1, DAXX, DAZL, DCAF10, DCAF11,
DCAF7, DCTN6, DDB1, DDX17, DDX39A, DDX39B, DDX47, DDX5, DENND5B, DGKE, DGKI, DHCR24, DIRAS1, DIRAS2, DISP2, DLGAP1, DLGAP2, DMTF1, DNAJC10, DNAJC6, DNMT1, DNMT3A, DROSHA, DTL, DUSP1,
DUSP10, DUSP12, DUSP13B, DUSP14, DUSP15, DUSP16, DUSP18, DUSP19, DUSP2, DUSP21, DUSP22, DUSP23, DUSP26, DUSP28, DUSP29, DUSP3, DUSP4, DUSP5, DUSP6, DUSP7, DUSP8, DUSP9, DVL1, DVL2, DVL3,
DYRK1A, DYRK1B, DYRK2, E2F1, E2F2, E2F3, E4F1, EEF1G, EEF2, EFCAB6, EFL1, EFTUD2, EGF, EGFR, EGLN1, EGLN2, EGLN3, EGR1, EGR2, EHBP1, EHBP1L1, EIF4B, EIF4G1, EIF4G2, EIF4G3,
EIF4H, ELAVL4, ELL2, ELOB, ENOSF1, EP300, EP400, EPAS1, EPM2A, ERBB2, ERCC6, ERN1, ERN2, ERVW-1, ESR1, ETNK1, ETS1, ETV6, EZH2, FADD, FAF1, FAM110B, FAM184B, FAM8A1, FAS,
FASLG, FASTK, FBXO3, FBXO42, FBXO8, FBXW11, FBXW7, FBXW8, FDXACB1, FEN1, FGA, FGD3, FGF13, FGF2, FGG, FGGY, FHL2, FIZ1, FKBP1C, FKBP7, FKBP8, FLT3, FMN1, FMN2, FN1,
FOS, FOXO1, FOXO3, FRY, FRYL, FUBP3, FZD1, FZD2, FZD4, FZD5, FZD7, FZD8, G3BP2, GADD45A, GAK, GAMT, GAPDH, GAPVD1, GAS7, GATA1, GATA4, GATA6, GBE1, GFM1, GK,
GK2, GK5, GLI1, GLI3, GLS2, GMIP, GOLGA3, GPR34, GPR83, GRAMD1B, GRID2IP, GRIN2A, GRM6, GRM7, GRM8, GRWD1, GSK3A, GSK3B, GUCY1A2, GUCY1B1, GYS1, GYS2, H2AX, H2BC21, H3-3A,
H3-3B, H3-7, HACE1, HDAC1, HDAC2, HDAC4, HDAC7, HDAC9, HDGF, HFE, HHATL, HIF1A, HINFP, HIP1, HIP1R, HK2, HMBOX1, HMGA1, HMGA2, HMGB4, HNF4A, HNRNPA0, HNRNPA1, HNRNPA1L2, HNRNPA2B1,
HNRNPA3, HNRNPAB, HNRNPC, HNRNPCL1, HNRNPCL2, HNRNPD, HNRNPDL, HNRNPH1, HNRNPM, HNRNPUL1, HOXA5, HPGDS, HRAS, HSD17B14, HSF1, HSF2, HSF4, HSFX1, HSFX2, HSP90AA1, HSPA1A, HSPA4, HTT, HUWE1, IDH1,
IFI35, IFNA17, IFNA2, IFNA21, IFNB1, IFNG, IFT56, IGBP1, IGF1R, IGFBP1, IKZF3, IL21R, IL6, INO80, INPP5D, INS, INSR, IP6K1, IP6K2, IP6K3, IPMK, IRF1, ITCH, ITPKB, ITPKC,
ITSN1, IZUMO4, JAK2, JAZF1, JDP2, JMY, JOSD1, JUN, KAT2B, KAT5, KAT6A, KAT6B, KAT8, KATNA1, KATNAL1, KATNAL2, KDM1A, KDM4B, KIAA1549, KIAA1549L, KIAA1671, KIF23, KIF5A, KIF5B, KIF5C,
KIT, KITLG, KIZ, KLF1, KLF4, KLHDC1, KLHDC10, KLHDC2, KLHDC9, KLHL20, KLRF1, KLRG1, KLRG2, KMT5A, KPNA4, KRAS, KRT73, KSR1, KSR2, LATS1, LATS2, LCK, LDHA, LEF1, LEKR1,
LEMD3, LFNG, LGALS3, LINC02908, LINS1, LMNA, LRATD2, LRRC41, LRRIQ4, LRRK2, LTBP2, LTBP3, LUC7L2, LZTS2, MAP2K1, MAP3K1, MAP3K14, MAP3K19, MAP3K2, MAP3K3, MAP3K5, MAP3K7, MAPK1, MAPK11, MAPK12,
MAPK13, MAPK14, MAPK15, MAPK3, MAPK4, MAPK7, MAST1, MATN2, MBOAT2, MBP, MCC, MCL1, MCM5, MCM7, MDC1, MDM2, MDM4, MDN1, MECP2, MED13L, MED19, MEF2A, MEF2B, MEF2C, MEF2D,
MEGF11, MELK, MFNG, MINDY4, MITF, MKNK1, MKRN1, MLLT1, MLLT3, MMP10, MNAT1, MOB1A, MON2, MPV17L, MRPL39, MRPS33, MSH5, MT2A, MTA2, MTBP, MTOR, MTURN, MYB, MYBL1, MYBL2,
MYC, MYCBP2, MYCN, MYEF2, MYF6, MYH11, MYO18A, MYO9A, MYO9B, MYOM2, NAV2, NAV3, NCAPH2, NCCRP1, NCOR1, NCOR2, NEDD4, NEDD8, NEK5, NF1, NFAT5, NFYB, NHS, NIPBL, NKX1-2,
NKX2-1, NKX2-5, NKX3-1, NLK, NOL3, NOTCH1, NOTCH2, NOX1, NPHS1, NPM1, NPPA, NR4A1, NR4A3, NRAS, NRBP1, NRIP1, NSG1, NTRK1, NTRK2, NTRK3, NUDT1, NUMB, NUP107, NUP37, NUPR1,
OLFM2, P4HA1, PAAF1, PAIP1, PAIP2B, PAK1IP1, PAN3, PARP1, PASK, PATZ1, PAX6, PCMT1, PCSK9, PDCD4, PDCD6IP, PDE11A, PDE3B, PDE7B, PDK1, PDK2, PDK3, PDK4, PDPK1, PDX1, PERP,
PFKFB4, PGK1, PGM3, PHF1, PI3, PIAS1, PIAS2, PIAS3, PIAS4, PIDD1, PIK3CA, PIM1, PIM2, PIM3, PIN1, PITPNB, PKM, PKMYT1, PLCD1, PLK1, PLK2, PLK3, PLK4, PLK5, PLPP7,
PLRG1, PLS1, PMAIP1, PML, POLR2I, POLR3D, POTEB2, POTEC, POTED, POTEE, POTEF, POTEG, POTEH, POTEI, POTEJ, POTEM, POU4F1, POU4F2, POU4F3, POU5F1, PPM1D, PPP1CA, PPP1CB, PPP1CC, PPP1R13B,
PPP1R13L, PPP2CA, PPP2CB, PPP3CA, PPP3CB, PPP3CC, PPP4C, PPP5C, PPP5D1P, PPP6C, PRICKLE1, PRIMA1, PRKAB1, PRKAB2, PRKACA, PRKACB, PRKACG, PRKAG1, PRKAG2, PRKAG3, PRKAR1A, PRKAR1B, PRKAR2A, PRKAR2B, PRKDC,
PRKX, PRMT1, PRMT2, PRMT5, PROM1, PRPF6, PRPF8, PSD, PSEN1, PSIP1, PSMA3, PSMC1, PSMC2, PSMC5, PSMD11, PSTPIP1, PTCH1, PTCRA, PTEN, PTPA, PTPDC1, PTPN1, PTPN11, PTPN12, PTPN14,
PTPN18, PTPN2, PTPN20, PTPN22, PTPN23, PTPN5, PTPN7, PTPRD, PTPRF, PTPRG, PTPRK, PTPRR, PTPRT, PTPRZ1, PTTG1, PXN, QTRT2, RAB19, RAB23, RABEPK, RABGEF1, RABGGTA, RAC1, RAC2, RAC3,
RAD54L2, RAG1, RAG2, RALA, RALY, RALYL, RANBP2, RANBP9, RANGAP1, RAP1A, RAP1B, RARA, RASD2, RASGRP1, RASSF5, RAVER1, RB1, RBBP4, RBBP7, RBBP8, RBM15, RBM15B, RBM23, RBM25, RBM3,
RBM34, RBM39, RBX1, RCAN1, RCAN2, RCAN3, RCHY1, RCOR1, REM1, RERE, RFNG, RGMA, RHOA, RHOB, RHOC, RHOU, RHPN1, RHPN2, RING1, RIPK4, RNASEL, RND2, RNF114, RNF146, RNF4,
ROCK2, ROMO1, ROR2, RPA1, RPL11, RPL5, RPS19, RPS20, RPS25, RPS6KA2, RPS6KB1, RPS6KB2, RPTOR, RRAS2, RRM2B, RTEL1, RTL5, RTN1, RTP5, RUNX1, RUNX2, RYBP, S100A4, S100B, SAG,
SAXO6, SCO2, SCUBE1, SDR42E1, SENP1, SENP2, SENP3, SENP5, SEPTIN4, SETD7, SETX, SF3B1, SFN, SFPQ, SGK1, SGK2, SGK3, SGSM2, SH3RF1, SH3RF3, SHH, SHPK, SIAH1, SIAH2, SIGMAR1,
SIK3, SIN3A, SIN3B, SIRT1, SIRT2, SIRT3, SIRT4, SIRT5, SIRT6, SIRT7, SKI, SKIC8, SKIL, SKOR1, SKOR2, SKP1, SKP2, SLAMF1, SLC12A6, SLC23A3, SLC25A26, SLC2A10, SLC2A12, SLC2A13, SLC2A6,
SLC2A8, SLC35E3, SLC71A2, SLC7A9, SLF1, SLIRP, SLIRP-OT1, SLIT3, SMAD1, SMAD2, SMAD3, SMAD4, SMAD7, SMARCA2, SMARCA4, SMC1A, SMG1, SMYD2, SNAI1, SNIP1, SNRNP35, SNRNP70, SNRPF, SOS1, SOS2,
SOX2, SOX4, SP100, SPAST, SPDEF, SPEN, SPO11, SRC, SRF, SRPK1, SRPK2, SRPK3, SRRM1, SRSF1, SRSF10, SRSF12, SRSF3, SRSF4, SRSF5, SRSF6, SRSF7, SRSF9, SSBP2, SSBP3, SSH1,
SSH2, SSH3, SSRP1, ST8SIA3, ST8SIA5, STAT3, STK32A, STK32B, STK32C, STK35, STK38, STK38L, STUB1, STYX, STYXL1, STYXL2, SUMO1, SUMO2, SUMO3, SUMO4, SUPT16H, SVOPL, SYNJ1, SYNJ2, TAB1,
TAB2, TAB3, TADA2A, TADA3, TAF1, TAF1L, TAF4, TAOK1, TATDN3, TBC1D15, TBC1D17, TBC1D21, TBC1D25, TBK1, TBL1X, TBP, TBXAS1, TCF7, TCF7L1, TCF7L2, TDG, TECTB, TEF, TERF1, TET2,
TFEC, TGFB1I1, TGFBR1, TGFBR2, TGM2, THBS1, THOC2, TIA1, TIAL1, TLE1, TLE3, TLE4, TLE5, TMEM119, TMEM184A, TMEM213, TMEM45A, TNF, TNFRSF10B, TNFRSF1A, TNIK, TNK2, TNKS, TNKS2, TNNT1,
TNS1, TNS2, TNS3, TNS4, TOM1L2, TOP1, TOP2A, TOPBP1, TOPORS, TP53, TP53AIP1, TP53BP1, TP53INP1, TP53INP2, TP63, TP73, TPK1, TPM1, TPM2, TPM3, TPM4, TPR, TPTE, TPTE2, TRA2A,
TRA2B, TRADD, TRAIP, TREH, TRIM17, TRIM23, TRIM24, TRIM26, TRIP12, TRNAU1AP, TRRAP, TSGA10, TTR, TTYH3, TUBA1A, TUBA1B, TUBA1C, TUBA3C, TUBA3D, TUBA3E, TUBA4A, TUBB, TUBB1, TUBB2A, TUBB2B,
TUBB4A, TUBB4B, TUBB6, TUBB8, TUBB8B, TUBE1, TUBG2, TUBGCP2, TUBGCP6, TULP2, TXK, TYR, UBE2G2, UBE2I, UBE2S, UBE3A, UBE3B, UBL3, UBN2, UBR3, UFSP2, UHRF1, USP18, USP24, USP25,
USP28, USP34, USP4, USP40, USP41P, USP47, USP48, USP7, USP9X, VCAN, VEGFA, VHL, VPS25, VPS39, VPS4A, VPS4B, VTA1, VWA7, WBP2, WDR13, WDR27, WDR38, WDR49, WDR5, WDR59,
WDR5B, WDR73, WDR83, WDR88, WDR90, WDTC1, WEE1, WEE2, WNT1, WNT3A, WNT9A, WSB1, WSB2, WWC1, WWOX, WWP1, WWTR1, XAF1, XIAP, XPO1, XRCC4, YAP1, YES1, YPEL5, YWHAB,
YWHAE, YWHAG, YWHAH, YWHAQ, YWHAZ, YY1, ZBED1, ZBTB10, ZBTB16, ZBTB4, ZC3HAV1L, ZCRB1, ZEB1, ZEB2, ZKSCAN1, ZKSCAN5, ZNF146, ZNF217, ZNF281, ZNF507, ZNF516, ZNF615, ZNF618, ZNF800, ZYX
